# 3-methylglutaconic aciduria with deafness, encephalopathy, and Leigh-like syndrome

Organism: Xenopus laevis
Source: Alliance of Genome Resources disease annotations
Evidence codes: IEA electronic annotation

A 3-methylglutaconic aciduria that has material basis in homozygous or compound heterozygous mutation in the SERAC1 gene on chromosome 6q25.3.

Associated genes (1):
- serac1.L (serine active site containing 1 L homeolog): implicated via orthology, IEA based on SERAC1 (Hsa)

Identifier: DOID:0110001
Synonyms: 3-methylglutaconic aciduria type 6; 3-methylglutaconic aciduria type VI; MEGDEL; MEGDEL syndrome; MGCA6; SERAC1-RELATED DISORDER
Parent terms: is a autosomal recessive disease; is a 3-methylglutaconic aciduria; is a syndrome; is a Leigh disease; is a Deafness
